# coenzyme A metabolic process

Organism: Escherichia coli K-12
Source: Gene Ontology annotations
Aspect: biological process
Evidence codes: IDA direct assay

The chemical reactions and pathways involving coenzyme A, 3'-phosphoadenosine-(5')diphospho(4')pantatheine, an acyl carrier in many acylation and acyl-transfer reactions in which the intermediate is a thiol ester.

Genes annotated directly (1):
- speG (spermidine N-acetyltransferase): involved in, IDA PMID:8077207

Complexes and other annotated entities (1):
- Spermidine N(1)-acetyltransferase complex: involved in, IDA PMID:8077207

Further genes annotated to more specific terms (4):
- coaA (pantothenate kinase)
- coaD (pantetheine-phosphate adenylyltransferase)
- coaE (dephospho-CoA kinase)
- dfp (fused 4'-phosphopantothenoylcysteine decarboxylase and phosphopantothenoylcysteine synthetase)

Identifier: GO:0015936
Synonyms: CoA metabolism; coenzyme A metabolism
Parent terms: is a nucleoside phosphate metabolic process; is a sulfur compound metabolic process; is a purine-containing compound metabolic process
Child terms with annotated genes: coenzyme A biosynthetic process (4)
